brain edema
Drosophila melanogaster, Alliance of Genome Resources disease annotations

A brain disease that is characterized by excess accumulation of fluid in the intracellular and/or extracellular spaces of the brain, has symptom nausea, has symptom vomiting, has symptom blurred vision, has symptom seizure, has symptom coma.

Identifier: DOID:4724
Synonyms: Brain Swelling; brain swellings; Cerebral Edema; Cerebral Edemas, Vasogenic; Cytotoxic Brain Edema; Cytotoxic Cerebral Edema
Parent terms: is a Edema; is a brain disease
Child terms with annotated genes: PEHO syndrome (1)
Evidence codes: IEA electronic annotation

Associated genes (16):
- bib (big brain): marker via orthology, IEA based on AQP1 (Hsa)
- cac (cacophony): marker via orthology, IEA based on CACNA1B (Hsa)
- CG43366 (uncharacterized protein): implicated via orthology, IEA based on SERPINF1 (Hsa)
- Drip (drip): marker via orthology, IEA based on AQP1 (Hsa), Aqp1 (Rno), Aqp4 (Rno)
- Dys (Dystrophin): implicated via orthology, IEA based on Dmd (Rno)
- Eglp1 (Entomoglyceroporin 1): marker via orthology, IEA based on Aqp4 (Rno)
- Eglp2 (Entomoglyceroporin 2): marker via orthology, IEA based on AQP1 (Hsa), Aqp1 (Rno), Aqp4 (Rno)
- Eglp3 (Entomoglyceroporin 3): marker via orthology, IEA based on Aqp1 (Rno), Aqp4 (Rno)
- Eglp4 (Entomoglyceroporin 4): marker via orthology, IEA based on AQP1 (Hsa), Aqp1 (Rno), Aqp4 (Rno)
- Ho (Heme oxygenase): marker via orthology, IEA based on Hmox1 (Rno)
- Prip (prip): marker via orthology, IEA based on AQP1 (Hsa), Aqp1 (Rno)
- Sod2 (Superoxide dismutase 2 (Mn)): marker via orthology, IEA based on SOD2 (Hsa)
- Spn28Db (Serpin 28Db): marker via orthology, IEA based on Serpine2 (Rno)
- Spn42Da (Serpin 42Da): marker via orthology, IEA based on Serpine2 (Rno)
- Spn85F (Serpin 85F): implicated via orthology, IEA based on SERPINF1 (Hsa)
- Sur (Sulfonylurea receptor): implicated via orthology, IEA based on Abcc8 (Rno)

Further genes annotated to more specific terms (1):
- CG8204 (uncharacterized protein)
